TSFM (Homo sapiens): relations recorded in curated interaction databases

TSFM interacts with AARS2 (BioGRID) [PMID 32877691]; ABCB7 (BioGRID) [PMID 32877691]; ACAD9 (BioGRID) [PMID 32877691]; ACADM (BioGRID) [PMID 32877691]; ACADSB (BioGRID) [PMID 32877691]; ACADVL (BioGRID) [PMID 32877691]; ACAT1 (BioGRID) [PMID 32877691]; ACO2 (BioGRID) [PMID 32877691]; ACOT1 (BioGRID) [PMID 32877691]; ACOT13 (BioGRID) [PMID 22939629]; ACOT2 (BioGRID) [PMID 32877691]; ACSF2 (BioGRID) [PMID 31536960]; ACTL6A (BioGRID) [PMID 26186194]; AFG3L2 (BioGRID) [PMID 32877691]; AK3 (BioGRID) [PMID 32877691]; AK4 (BioGRID) [PMID 32877691]; ALAS1 (BioGRID) [PMID 32877691]; ALDH1B1 (BioGRID) [PMID 32877691]; ALDH4A1 (BioGRID) [PMID 32877691]; ALYREF (BioGRID) [PMID 32877691]; AMY1A (IntAct/BioGRID) [PMID 28514442, 33961781]; AMY1B (IntAct/BioGRID) [PMID 28514442, 33961781]; AMY1C (IntAct/BioGRID) [PMID 28514442, 33961781]; ANGEL2 (BioGRID) [PMID 32877691]; ANLN (BioGRID) [PMID 31586073].
TSFM interacts with APEX1 (BioGRID) [PMID 28986522]; ARMC1 (BioGRID) [PMID 35831314]; ATAD3A (BioGRID) [PMID 32877691]; ATP5F1B (BioGRID) [PMID 32877691]; ATP5F1C (BioGRID) [PMID 32877691]; ATP5F1D (IntAct/BioGRID) [PMID 28514442, 32877691]; ATP5IF1 (BioGRID) [PMID 32877691]; ATP5MF-PTCD1 (BioGRID) [PMID 32877691]; ATP5PB (BioGRID) [PMID 32877691]; ATP5PD (BioGRID) [PMID 32877691]; ATP5PF (BioGRID) [PMID 32877691]; ATP5PO (BioGRID) [PMID 32877691]; ATPAF1 (BioGRID) [PMID 32877691]; ATXN7L2 (IntAct/BioGRID) [PMID 28514442, 33961781]; AUH (BioGRID) [PMID 32877691]; BBS1 (BioGRID) [PMID 33961781]; BCS1L (BioGRID) [PMID 32877691]; BIRC3 (BioGRID) [PMID 30948266]; C1QBP (BioGRID) [PMID 22904065, 32877691]; C8orf82 (BioGRID) [PMID 32877691]; CALCOCO2 (BioGRID) [PMID 33545068]; CARS2 (BioGRID) [PMID 31536960, 32877691]; CCDC89 (IntAct/BioGRID) [PMID 32296183]; CDC34 (BioGRID) [PMID 29564676]; CDC42 (BioGRID) [PMID 31478661].
TSFM interacts with CDK5RAP1 (BioGRID) [PMID 32877691]; CDV3 (BioGRID) [PMID 22939629]; CEP70 (IntAct/BioGRID) [PMID 25910212, 32296183]; CFTR (IntAct) [PMID 36012204]; CLIC4 (BioGRID) [PMID 35831314]; CLPP (BioGRID) [PMID 32628020, 32877691]; CLPX (BioGRID) [PMID 32877691]; COQ5 (BioGRID) [PMID 32877691]; COX4I1 (BioGRID) [PMID 32877691]; COX5A (BioGRID) [PMID 32877691]; COX8A (BioGRID) [PMID 34079125]; CPLX2 (IntAct/BioGRID) [PMID 32296183]; CS (BioGRID) [PMID 32877691, 34079125]; CST2 (IntAct/BioGRID) [PMID 28514442, 33961781]; CST4 (IntAct/BioGRID) [PMID 28514442, 33961781]; CUL5 (HPRD) [PMID 11384984]; CYP1A1 (BioGRID) [PMID 26186194]; DAP3 (BioGRID) [PMID 32877691]; DBT (BioGRID) [PMID 32877691]; DCTN1 (IntAct/BioGRID) [PMID 26638075]; DCXR (BioGRID) [PMID 32877691]; DDX50 (BioGRID) [PMID 32877691]; DDX54 (BioGRID) [PMID 32877691]; DHTKD1 (BioGRID) [PMID 32877691]; DHX30 (BioGRID) [PMID 32877691].
TSFM interacts with DLAT (BioGRID) [PMID 31536960, 32877691]; DLD (IntAct/BioGRID) [PMID 29128334]; DLST (IntAct/BioGRID) [PMID 29128334, 32877691]; DNAJA3 (BioGRID) [PMID 32877691]; DNAJB1 (BioGRID) [PMID 33961781]; DNAJB6 (BioGRID) [PMID 33961781]; E2F1 (IntAct) [PMID 34591642]; EARS2 (BioGRID) [PMID 32877691]; ECH1 (BioGRID) [PMID 32877691]; ECHS1 (BioGRID) [PMID 32877691]; ECI2 (BioGRID) [PMID 32877691]; ECSIT (BioGRID) [PMID 32877691]; ELAC2 (BioGRID) [PMID 32877691]; ELOA (HPRD) [PMID 11384984]; ELOB (HPRD) [PMID 11384984]; ELOC (HPRD) [PMID 11384984]; ERAL1 (BioGRID) [PMID 32877691]; ETFA (BioGRID) [PMID 32877691]; ETFB (BioGRID) [PMID 32877691]; FAHD1 (BioGRID) [PMID 33961781]; FASTKD2 (BioGRID) [PMID 32877691]; FASTKD5 (BioGRID) [PMID 32877691]; FBF1 (IntAct/BioGRID) [PMID 26638075]; FDX1 (BioGRID) [PMID 32877691]; FHIP1B (IntAct) [PMID 34882091].
TSFM interacts with FHIP2A (IntAct) [PMID 34882091]; FHIP2B (IntAct) [PMID 34882091]; FLAD1 (BioGRID) [PMID 32877691]; FMC1 (BioGRID) [PMID 32877691]; GADD45GIP1 (BioGRID) [PMID 32877691]; GARS1 (BioGRID) [PMID 32877691]; GAS8 (IntAct/BioGRID) [PMID 32296183]; GATB (BioGRID) [PMID 32877691]; GATC (BioGRID) [PMID 32877691]; GATD3 (BioGRID) [PMID 32877691]; GCDH (BioGRID) [PMID 32877691]; GFM1 (BioGRID) [PMID 32877691]; GFUS (BioGRID) [PMID 35831314]; GLS (BioGRID) [PMID 32877691]; GLUD1 (BioGRID) [PMID 32877691]; GOLGA6L9 (IntAct/BioGRID) [PMID 32296183]; GRPEL1 (BioGRID) [PMID 32877691]; GRSF1 (BioGRID) [PMID 32877691]; GTF2E2 (IntAct/BioGRID) [PMID 28514442, 33961781]; GTPBP10 (BioGRID) [PMID 32877691]; GTPBP3 (BioGRID) [PMID 32877691]; GUF1 (BioGRID) [PMID 32877691]; HADH (BioGRID) [PMID 32877691]; HADHA (BioGRID) [PMID 32877691]; HARS2 (BioGRID) [PMID 32877691].
TSFM interacts with HIBCH (BioGRID) [PMID 32877691]; HINT2 (BioGRID) [PMID 32877691]; HMGA1 (BioGRID) [PMID 32877691]; HNRNPAB (BioGRID) [PMID 32877691]; HNRNPDL (BioGRID) [PMID 32877691]; HNRNPL (BioGRID) [PMID 32877691]; HNRNPUL1 (BioGRID) [PMID 32877691]; HSCB (IntAct/BioGRID) [PMID 28380382]; HSD17B10 (BioGRID) [PMID 32877691]; HSDL2 (BioGRID) [PMID 32877691]; HSPA1A (BioGRID) [PMID 32687490]; HSPA1B (BioGRID) [PMID 32687490]; HSPA7 (BioGRID) [PMID 32687490]; HSPA8 (BioGRID) [PMID 31536960]; HSPA9 (BioGRID) [PMID 32877691]; HSPD1 (IntAct/BioGRID) [PMID 29568061, 32877691]; HSPE1 (BioGRID) [PMID 32877691]; IARS2 (BioGRID) [PMID 32877691]; IBA57 (BioGRID) [PMID 32877691]; IDH3A (BioGRID) [PMID 32877691]; IFIT5 (BioGRID) [PMID 35831314]; IGHA1 (IntAct) [PMID 28514442]; IMMT (BioGRID) [PMID 32877691]; ITPR3 (BioGRID) [PMID 32877691]; KGD4 (BioGRID) [PMID 32877691].
TSFM interacts with KIF23 (BioGRID) [PMID 31586073]; KRTAP1-1 (IntAct/BioGRID) [PMID 32296183]; LARS2 (BioGRID) [PMID 32877691]; LETM1 (BioGRID) [PMID 32877691]; LIG4 (IntAct/BioGRID) [PMID 21988832]; LONP1 (BioGRID) [PMID 32877691]; LRPPRC (BioGRID) [PMID 32877691]; LRRK2 (IntAct) [PMID 31046837]; LUC7L2 (BioGRID) [PMID 32877691]; LYPLAL1 (BioGRID) [PMID 32877691]; LYRM4 (BioGRID) [PMID 32877691]; LYRM7 (BioGRID) [PMID 32877691]; MALSU1 (BioGRID) [PMID 32877691, 33961781]; MCC (IntAct) [PMID 17353931]; MCUR1 (BioGRID) [PMID 32877691]; MDFI (IntAct/BioGRID) [PMID 32296183]; MDH2 (BioGRID) [PMID 32877691]; ME2 (BioGRID) [PMID 32877691]; METTL15 (BioGRID) [PMID 32877691]; METTL17 (BioGRID) [PMID 32877691]; MGME1 (BioGRID) [PMID 32877691]; MGST3 (IntAct) [PMID 29568061]; MINPP1 (BioGRID) [PMID 31536960]; MKI67 (IntAct/BioGRID) [PMID 26949251]; MMAB (BioGRID) [PMID 32877691].
TSFM interacts with MRM1 (BioGRID) [PMID 29568061]; MRM2 (BioGRID) [PMID 33961781]; MRM3 (BioGRID) [PMID 32877691]; MRPL1 (BioGRID) [PMID 32877691]; MRPL10 (BioGRID) [PMID 32877691]; MRPL12 (IntAct/BioGRID) [PMID 28514442, 32877691, 33961781]; MRPL13 (BioGRID) [PMID 32877691]; MRPL14 (BioGRID) [PMID 32877691]; MRPL15 (BioGRID) [PMID 32877691]; MRPL16 (BioGRID) [PMID 32877691]; MRPL17 (BioGRID) [PMID 32877691]; MRPL18 (BioGRID) [PMID 32877691]; MRPL19 (BioGRID) [PMID 32877691]; MRPL2 (BioGRID) [PMID 32877691]; MRPL20 (BioGRID) [PMID 32877691]; MRPL21 (BioGRID) [PMID 32877691]; MRPL22 (BioGRID) [PMID 32877691]; MRPL23 (BioGRID) [PMID 32877691]; MRPL24 (BioGRID) [PMID 32877691]; MRPL27 (BioGRID) [PMID 32877691]; MRPL28 (BioGRID) [PMID 32877691]; MRPL3 (BioGRID) [PMID 32877691]; MRPL30 (BioGRID) [PMID 32877691]; MRPL32 (BioGRID) [PMID 32877691]; MRPL37 (BioGRID) [PMID 32877691].
TSFM interacts with MRPL38 (BioGRID) [PMID 32877691]; MRPL39 (BioGRID) [PMID 32877691]; MRPL4 (BioGRID) [PMID 32877691]; MRPL40 (BioGRID) [PMID 32877691]; MRPL41 (BioGRID) [PMID 32877691]; MRPL42 (BioGRID) [PMID 32877691]; MRPL43 (BioGRID) [PMID 32877691]; MRPL44 (BioGRID) [PMID 32877691]; MRPL45 (BioGRID) [PMID 32877691]; MRPL46 (BioGRID) [PMID 32877691]; MRPL47 (BioGRID) [PMID 32877691]; MRPL48 (BioGRID) [PMID 32877691]; MRPL49 (BioGRID) [PMID 32877691]; MRPL50 (BioGRID) [PMID 32877691]; MRPL51 (BioGRID) [PMID 32877691]; MRPL52 (BioGRID) [PMID 32877691]; MRPL53 (BioGRID) [PMID 32877691]; MRPL55 (BioGRID) [PMID 32877691]; MRPL58 (BioGRID) [PMID 32877691]; MRPL9 (BioGRID) [PMID 32877691]; MRPS10 (BioGRID) [PMID 32877691]; MRPS11 (BioGRID) [PMID 32877691]; MRPS14 (BioGRID) [PMID 32877691]; MRPS16 (BioGRID) [PMID 32877691]; MRPS17 (BioGRID) [PMID 32877691].
TSFM interacts with MRPS18A (BioGRID) [PMID 32877691]; MRPS18B (BioGRID) [PMID 32877691]; MRPS18C (BioGRID) [PMID 32877691]; MRPS2 (BioGRID) [PMID 32877691]; MRPS22 (BioGRID) [PMID 32877691]; MRPS23 (BioGRID) [PMID 32877691]; MRPS24 (BioGRID) [PMID 32877691]; MRPS25 (BioGRID) [PMID 32877691]; MRPS26 (BioGRID) [PMID 32877691]; MRPS27 (BioGRID) [PMID 32877691]; MRPS28 (BioGRID) [PMID 32877691]; MRPS30 (BioGRID) [PMID 32877691]; MRPS31 (BioGRID) [PMID 32877691]; MRPS33 (BioGRID) [PMID 32877691]; MRPS34 (BioGRID) [PMID 32877691]; MRPS35 (BioGRID) [PMID 32877691]; MRPS5 (BioGRID) [PMID 32877691]; MRPS6 (BioGRID) [PMID 32877691]; MRPS7 (BioGRID) [PMID 32877691]; MRPS9 (BioGRID) [PMID 32877691]; MRRF (BioGRID) [PMID 22939629, 32877691]; MT-RNR2 (HPRD) [PMID 16583711]; MTERF3 (BioGRID) [PMID 32877691]; MTG1 (BioGRID) [PMID 32877691]; MTG2 (BioGRID) [PMID 32877691].
TSFM interacts with MTHFD1L (BioGRID) [PMID 32877691]; MTHFD2 (BioGRID) [PMID 32877691]; MTIF2 (IntAct/BioGRID) [PMID 28514442, 32877691, 33961781]; MTIF3 (BioGRID) [PMID 32877691]; MTNAP1 (BioGRID) [PMID 32877691]; MTPAP (BioGRID) [PMID 32877691]; MTRES1 (BioGRID) [PMID 32877691]; MTRF1 (BioGRID) [PMID 32877691]; MTRF1L (BioGRID) [PMID 32877691]; MTRNR2L1 (BioGRID) [PMID 16583711]; MYO9B (HPRD) [PMID 16169070]; NARS2 (BioGRID) [PMID 32877691]; NDUFA12 (BioGRID) [PMID 32877691]; NDUFA2 (BioGRID) [PMID 32877691]; NDUFA5 (BioGRID) [PMID 32877691]; NDUFA6 (BioGRID) [PMID 32877691]; NDUFA7 (BioGRID) [PMID 32877691]; NDUFA9 (BioGRID) [PMID 32877691]; NDUFAB1 (BioGRID) [PMID 32877691]; NDUFAF1 (BioGRID) [PMID 32877691]; NDUFAF2 (BioGRID) [PMID 32877691]; NDUFAF3 (BioGRID) [PMID 32877691]; NDUFAF4 (BioGRID) [PMID 32877691]; NDUFAF5 (BioGRID) [PMID 32877691]; NDUFAF7 (BioGRID) [PMID 32877691].
TSFM interacts with NDUFS1 (BioGRID) [PMID 32877691]; NDUFS2 (BioGRID) [PMID 32877691]; NDUFS3 (BioGRID) [PMID 27499296, 32877691]; NDUFS4 (BioGRID) [PMID 32877691]; NDUFS6 (BioGRID) [PMID 32877691]; NDUFS7 (BioGRID) [PMID 32877691]; NDUFS8 (BioGRID) [PMID 32877691]; NDUFV1 (BioGRID) [PMID 32877691]; NDUFV2 (BioGRID) [PMID 32877691]; NDUFV3 (BioGRID) [PMID 32877691]; NFS1 (BioGRID) [PMID 32877691]; NGRN (BioGRID) [PMID 32877691]; NIN (BioGRID) [PMID 28718761]; NIPSNAP1 (BioGRID) [PMID 32877691]; NME4 (BioGRID) [PMID 27499296, 32877691]; NNT (BioGRID) [PMID 32877691]; NR2C2 (BioGRID) [PMID 30463901]; NT5DC2 (BioGRID) [PMID 32877691]; NTNG1 (BioGRID) [PMID 33961781]; NUBPL (BioGRID) [PMID 32877691]; NUDT19 (BioGRID) [PMID 32877691]; OAT (BioGRID) [PMID 32877691]; OFD1 (IntAct/BioGRID) [PMID 26638075]; OGDH (BioGRID) [PMID 32877691]; OGDHL (BioGRID) [PMID 32877691].
TSFM interacts with OXA1L (BioGRID) [PMID 32877691]; OXCT1 (BioGRID) [PMID 32877691]; OXLD1 (IntAct/BioGRID) [PMID 26186194, 28514442]; PAM16 (BioGRID) [PMID 32877691]; PDE12 (BioGRID) [PMID 32877691]; PDHA1 (BioGRID) [PMID 32877691, 34079125]; PDHB (BioGRID) [PMID 32877691]; PDHX (BioGRID) [PMID 32877691]; PDK1 (IntAct/BioGRID) [PMID 29568061]; PDK3 (BioGRID) [PMID 32877691]; PDPR (BioGRID) [PMID 32877691]; PHB1 (BioGRID) [PMID 32877691]; PHB2 (BioGRID) [PMID 32877691]; PLEKHA4 (BioGRID) [PMID 31091453]; PMPCA (BioGRID) [PMID 32877691]; PNPLA8 (BioGRID) [PMID 32877691]; PNPT1 (BioGRID) [PMID 32877691, 35831314]; POLDIP2 (BioGRID) [PMID 32877691]; POLG (BioGRID) [PMID 32877691]; POLR3E (BioGRID) [PMID 35271311]; POLRMT (BioGRID) [PMID 32877691]; PPA2 (BioGRID) [PMID 32877691]; PPIA (BioGRID) [PMID 28514442, 31536960]; PPIF (BioGRID) [PMID 32877691]; PPP1R12C (IntAct/BioGRID) [PMID 25910212].
TSFM interacts with PRDX3 (BioGRID) [PMID 32877691]; PREPL (BioGRID) [PMID 32877691]; PRORP (BioGRID) [PMID 32877691]; PTCD1 (BioGRID) [PMID 33961781]; PTCD3 (BioGRID) [PMID 32877691]; PUS1 (IntAct/BioGRID) [PMID 28514442, 32877691]; PYCR1 (BioGRID) [PMID 32877691]; PYCR2 (BioGRID) [PMID 32877691]; QRSL1 (BioGRID) [PMID 32877691, 33961781]; RAF1 (BioGRID) [PMID 36244648]; RALBP1 (IntAct/BioGRID) [PMID 25910212, 32296183]; RBMX (BioGRID) [PMID 32877691]; RBPMS (HPRD) [PMID 16189514]; RBX1 (HPRD) [PMID 11384984]; REXO2 (BioGRID) [PMID 31536960]; RHOA (BioGRID) [PMID 31871319]; RPUSD4 (BioGRID) [PMID 32877691]; RTN4IP1 (BioGRID) [PMID 32877691]; SARS2 (BioGRID) [PMID 32877691]; SDHAF3 (BioGRID) [PMID 32877691]; SDHB (BioGRID) [PMID 32877691]; SERBP1 (BioGRID) [PMID 33961781]; SHMT2 (BioGRID) [PMID 32877691]; SLC25A41 (BioGRID) [PMID 26186194]; SLC2A1 (BioGRID) [PMID 32877691].
TSFM interacts with SLC30A9 (BioGRID) [PMID 32877691]; SLIRP (BioGRID) [PMID 32877691]; SOCS1 (HPRD) [PMID 11384984]; STOML2 (BioGRID) [PMID 32877691]; SUCLA2 (BioGRID) [PMID 32877691]; SUCLG1 (BioGRID) [PMID 32877691]; SUPV3L1 (BioGRID) [PMID 32877691]; SYT6 (BioGRID) [PMID 33961781]; TACO1 (BioGRID) [PMID 32877691]; TBRG4 (BioGRID) [PMID 32877691]; TEFM (BioGRID) [PMID 32877691]; TFAM (BioGRID) [PMID 32877691]; THEM4 (BioGRID) [PMID 32877691]; THG1L (BioGRID) [PMID 32877691]; THNSL1 (BioGRID) [PMID 32877691]; TIMM44 (BioGRID) [PMID 32877691]; TIPARP (BioGRID) [PMID 35439318]; TOP3A (BioGRID) [PMID 32877691]; TRIM25 (BioGRID) [PMID 29117863]; TRIM67 (BioGRID) [PMID 36215168]; TRMT10C (BioGRID) [PMID 32877691]; TRMT5 (BioGRID) [PMID 32877691]; TRMT61B (IntAct/BioGRID) [PMID 29568061, 32877691]; TRUB2 (BioGRID) [PMID 32877691]; TUFM (BioGRID) [PMID 32877691].
TSFM interacts with TWNK (BioGRID) [PMID 32877691]; UBAC2 (BioGRID) [PMID 32877691]; UQCC1 (BioGRID) [PMID 32877691]; VARS2 (BioGRID) [PMID 32877691]; VHL (HPRD) [PMID 11384984]; VWA8 (BioGRID) [PMID 32877691]; WARS2 (BioGRID) [PMID 32877691]; WDR4 (BioGRID) [PMID 35831314]; WIF1 (BioGRID) [PMID 33961781]; WSB1 (HPRD) [PMID 11384984]; YARS2 (BioGRID) [PMID 32877691, 33961781]; YWHAZ (IntAct) [PMID 15161933]; ZG16B (IntAct/BioGRID) [PMID 28514442, 33961781]; ZRANB1 (BioGRID) [PMID 35944360].